Pathway: Cytoskeletal regulation by Rho GTPase
Species: Rattus norvegicus
Database: PANTHER Pathway, Enrichment Map gene sets
Identifier: P00016
Note: members projected from human orthologs

Genes (52):
Actg1, Arpc2, Pak3, Rhoc, Pfn3, Arpc1b, Mylk, Rac2, Limk1, Cfl2, Myh8, Mylk2, Actbl2, Arpc4, Myh2, Actc1, Tubb3, Myh11, Myo3b, Arpc1a, Pak2, Stmn4, Tubb4b, Pak4, Tubb2a,
Stmn1, Tubb5, Myh7, Myh7b, Myh3, Diaph1, Actb, Arpc3, Acta1, Pak1, Cfl1, Myh6, Mylk3, Myh9, Myh10, Rac1, Pfn1, Pak5, Rock2, Pak6, Tubb6, Pfn2, Myh4, Actg2, Diaph2,
Arpc5, Tubb2b
